# GOBP_EXOCYTOSIS

Organism: Homo sapiens
Source: MSigDB 2026.2.Hs, GO biological process

exocytosis

Members (326):
WDR41 RIMBP2 SYNGR2 CCL3 NLRP5 ITGB2 STX11 FBXO45 SEPTIN1 ANK1 DNAJC5 STXBP5L RUFY4 SYT4 LYN SYNJ1 SYT11 RPH3A PPP3CB LGI3 SNAPIN CEACAM1 SMCR8 SYT7 SYT6
EXOC4 FCER1A RAP1A RAB12 RASEF SCIN ZP4 BAIAP3 TPCN2 TRPV6 RIMS3 RAB21 GPX5 OTOF STXBP1 SYTL1 RAB11A GPR151 OSBPL2 UNC13D EXOC3L2 WASH3P PPFIA2 CHGA RAB8A
SNAP25 ABCC4 NKD2 CDK5 SCAMP1 SYT10 IFNG BTK RAB11FIP2 FMR1 AP1G1 FCGR2B ARFGEF2 COPS5 DOC2A PRKCG HGS RAP1B NSF STAM SDC1 DVL1 LAMP1 BICD1 RAB3C
STXBP5 SDF4 FES SYT1 RAB44 P2RX1 SYTL2 CLNK ADORA3 WASH6P TAC1 CPLX1 CBARP CBL SV2A SNX4 IGHE KLRF2 NR4A3 TSG101 RAP1BL RAB8B RAB27A EXOC1 STEAP2
SDC4 PIK3CG STX3 RAB31 RAB9A S100A13 SYNGR4 VAMP3 SACM1L MIA3 TMEM167B FGA SYNGR3 FBXL20 FERRY3 WIPF3 EXOC6 FGG F2RL1 EXOC3 TNFAIP2 ITGAM EXOC7 SV2B C9orf72
MICAL1 EQTN ORAI1 RAB26 CSPG5 SYT3 PIK3CD RIMS2 CCR2 RAB3B RAB10 CLASP2 FCER1G EXOC6B EXOC2 RAB3GAP1 CORO1A SCAMP2 MC5R JAGN1 CPLANE2 HYAL3 SLC18A2 SYT5 EFR3A
VPS18 RIMS1 PRRT2 SNAP23 RAB11B RALA RAB11FIP1 RAB37 CCL5 NKG7 RAB25 EXOC5 CASK EXOC8 PIK3C2A RAB13 ADGRE2 POMC KIT TMEM79 SNF8 SCAMP3 ARFGEF1 CD177 CLTRN
FCGR3A GRP CPLX3 SYN2 SYT2 UNC13B CACNB4 MILR1 SDCBP SV2C ATP9A GATA1 PPP3CA SYT13 SNCA WASHC3 NAPB PDPK1 CACNA1B NCKAP1L GAB2 SYT8 PREPL SYP STXBP6
STX1B P2RY1 SYT12 EXPH5 TRAPPC11 NPY SYT15 EXOC3L1 RAB40A GNAQ UNC13A CHMP2A STX1A HCK RAB27B STX4 ANXA3 ABCA12 UNC13C RAB3A SYTL5 SCRN1 FGR SPHK2 RAB15
PCLO FGB HAP1 STX2 SEPTIN4 CADPS CALM3 CARTPT MYH10 DTNBP1 SYT9 RAB11FIP5 RPH3AL S100A10 LRRK2 CPLX2 ANXA2 CCL8 RAB3D EXOC3L4 WASHC1 SYN1 SYTL3 SMPD3 ARL8B
SYTL4 PPFIA3 SCAMP4 VPS4B NLGN1 SCAMP5 SYT17 CCR1 STXBP3 SLC4A8 PRSS12 SYCN SEPTIN5 ADRA2A STXBP2 VAMP2 ATP13A2 CD300A RIMS4 SPI1 RAB40B SYK ANXA1 GNAI1 TSPAN18
MRGPRX2 SNAP29 NAPA CRHBP KCNB1 ZP3 TPH1 TMED10 CADPS2 RAB40AL TMEM167A RAB5A PLEK WNT7A RAB7A PRKCB SNAP47 BRSK1 VAMP7 RAB40C CDK16 CD160 RAC2 MYH9 PRKN
IL1RAPL1 VAMP8 VPS4A APOLD1 CPLX4 RAB2B DOC2B RAB33B PLA2G3 CD84 GNAI2 LIN7A PIP5K1C REST GATA2 SCN11A KLRC2 GPR15LG CLASP1 LGALS9 PDCD6IP STX19 HLA-F SYNGR1 PRKCA
STX17

Exact source: GO:0006887
